Gene list: ONECUT1
Species: Homo sapiens
Database: Harmonizome dataset Pathway Commons Protein-Protein Interactions
Description: one cut homeobox 1. This gene encodes a member of the Cut homeobox family of transcription factors. Expression of the encoded protein is enriched in the liver, where it stimulates transcription of liver-expressed genes, and antagonizes glucocorticoid-stimulated gene transcription. This gene may influence a variety of cellular processes including glucose metabolism, cell cycle regulation, and it may also be associated with cancer. Alternative splicing results in multiple transcript variants. [provided by RefSeq, Dec 2012] (NCBI Entrez Gene Database, 3175)
Link: http://www.ncbi.nlm.nih.gov/gene/3175
Set type: interacting protein
Association: protein-protein associations from low-throughput or high-throughput protein-protein interaction data
Measurement: association by data aggregation

Genes (300):
MAP2K5, PSMA1, EED, A1BG, ARHGAP32, SLC7A9, CH25H, PUDP, LUC7L3, SEC61A2, NEK6, LIMK1, QPCTL, AMBP, UCKL1, NIPAL2, SPAST, ELOVL1, H4C6, RMND1, AGT, RPL35, GABPA, FAM117A, MFSD1,
APIP, HNRNPR, PHB2, MN1, FAS, CFB, UTP3, CENPN, KAT7, NOVA1, PPFIBP1, TNFSF10, CDC25A, EGR2, HTR2B, CDSN, THAP10, COX7A2L, CFI, MON1B, YPEL3, GUF1, HSPA1B, CDK13, PPP1R3D,
COL5A1, DDB2, IGSF3, IRF3, ABCB11, F9, SETDB2, LAMC2, RING1, LRRC59, INSM2, DHFR, GTF2E1, PCK1, HSPH1, BNIP3L, FXYD7, NUDT2, BCAR1, PMEL, ORC1, DHRS4, CDK2, EHF, HNRNPA2B1,
ADH1B, HIVEP3, UGT2B15, CDRT15P3, CSN2, CRADD, ASPA, AASS, TMEM161A, ATG9A, NOLC1, INO80B, RPLP1, CLCN3, AGBL2, TUBGCP3, ABL2, PHTF1, EMG1, C2, SAMHD1, EXOSC5, NDUFAF4, PI4KB, SH3BGRL,
GLA, KDM8, PTPRR, SGIP1, UGT2A3, TAT, OGFR, OAT, COPS7A, CCL28, CFL1, LSG1, AMT, FOXA1, TMOD2, CREBBP, TBX2, BTN3A2, USP46, WDR5B, RBM48, CISD1, ABCA8, CIRSR, SNW1,
RIGI, TSPAN13, LRRC49, APOH, KNL1, CRP, UGT2B17, NR0B2, C1S, ZCCHC9, HMGB2, MEIS1, AGTR1, HESX1, SMARCC1, ARL1, VCP, ANKZF1, FADS3, MYOF, EPHA1, GABARAPL1, GSS, HNMT, HSD17B4,
TYW2, PPP2R5A, E2F1, KLF3, RECK, UGT2B11, HLA-G, SART3, NBR1, HMGCR, ALDH5A1, TCIM, HABP2, KRTAP1-1, NUTF2, TRUB2, CYP3A43, ACSS3, VTN, CFAP300, PRR11, NFKBIA, PSMB1, SERPING1, CXCL1,
CDCA5, TTI2, USPL1, LRIG2, NCAPG, NUAK2, ALDH3A1, CASP2, CLCN4, COPB2, WDR12, ITIH1, CACNA1D, POLR3G, DCPH1, TOMM70, C14orf119, RNF20, ZNF317, PIH1D1, PPFIA1, MGST3, SRF, G3BP2, CYP51A1,
CYGB, PACS1, MDH1, F2RL2, TM4SF4, C8B, KATNBL1, SYNJ2BP, CCDC198, PLGLB1, OAZ2, AKIRIN2, RPAIN, IFT74, RPS6KA5, ELOA, EIF4A1, SERPINI1, ITGAV, GBF1, G6PC1, CCT8, STMN2, PEX6, BCKDHA,
PCDHA12, ADH1A, TAOK3, SUPT16H, BUD23, YPEL5, ABCC2, COX4I1, GAL3ST3, TM2D1, SPP2, UGT1A1, ARMC6, CXCL3, EID1, COL5A3, CXCL13, OTUD6B, COA4, PTPRN2, SNRPD2, ACP3, FOXA2, TOMM40L, GSTA4,
SERPINB8, TMEM126B, PI4K2B, SPINK1, KAT2B, RBM23, ABCB8, NR3C1, EXOC5, TMT1A, GRB2, ACVR1, HBP1, PON1, TMF1, POLR2D, CLDN2, IRF6, KDM5D, EIF4E, ZBTB45, CLNS1A, AKR1C4, F11, TRPC4AP,
NR1I2, TBCK, VWA5A, GJB1, SLC25A13, C8G, TXNDC12, CFAP68, PMAIP1, FABP5, YWHAH-AS1, SEMA6A, TENT4A, SNX3, APCS, TMBIM6, EHD4, AKAP13, TSG101, TRPM3, NDC1, PABPC1, SLC1A3, H3C2, TMEM62
